# cofactor metabolic process

Organism: Homo sapiens
Source: Harmonizome dataset GO Biological Process Annotations 2015
Set type: biological process

The chemical reactions and pathways involving a cofactor, a substance that is required for the activity of an enzyme or other protein. Cofactors may be inorganic, such as the metal atoms zinc, iron, and copper in certain forms, or organic, in which case they are referred to as coenzymes. Cofactors may either be bound tightly to active sites or bind loosely with the substrate. (Gene Ontology, GO_0051186)

Genes (258):
PCCA, VKORC1L1, HMOX1, ELOVL2, TECR, PDSS1, GPAT4, ACACA, PMVK, ACOT9, ALAS1, ACSM4, PTS, NMNAT3, COQ5, ELOVL7, ACACB, IDH3B, FMO2, HMBS, MOCOS, PTGIS, ACSM2A, AASDHPPT, RSAD1,
MTRR, PANK1, NUDT12, PNPO, GCDH, HAAO, UBIAD1, ACOT12, SLC25A1, BTD, ACSS2, SUCLG1, GCH1, ABCB6, TP53I3, NMRK1, ALAS2, FAR1, FOLH1, OXSM, MOCS2, KCNAB2, SLC25A38, UROD, NFE2L1,
ANK1, FMO1, MRI1, FDXR, NMNAT1, AKR1B1, FASN, COQ8A, ACSL1, PDHB, GPHN, ACLY, KYNU, GPD1, AKR7A2, PPCDC, TDO2, PPOX, ASPDH, PGD, GPAM, BHMT, ACSL5, MCCC2, KMO,
GNMT, MAT2B, GPD1L, PPCS, NADK, SUCLA2, ACSL4, OGDH, MTHFD1, SLC19A1, TSPO, HMGCR, THTPA, LIPT2, ATIC, ATP5IF1, ALDOB, SHMT2, CYP1A1, AKR1B10, NADK2, SUCLG2, GCK, PDZD11, SPTB,
FPGS, SPTA1, COQ4, RPEL1, RPIA, ACOT4, IBA57, NMRK2, G6PD, PCBD1, PDXK, NFS1, SLC46A1, NMNAT2, CYP1A2, ADH4, DGAT2, THEM5, MDH2, COASY, SLC25A32, TMEM14C, PDSS2, PNP, HSD17B4,
DLST, NUDT7, MCCC1, NIF3L1, DHFR, MOCS1, BDH2, GLYR1, MDH1, HSD17B12, PANK2, BLVRB, GLYAT, ELOVL1, HIBADH, COQ7, LDHB, EIF2AK1, RFK, GART, NAXE, MAT2A, MTHFR, UROS, BLVRA,
HMGCL, NAXD, CYB5R4, AFMID, CRYZL1, FLAD1, ELOVL3, ELOVL6, PPT1, PANK3, FAR2, ELOVL5, COQ3, OCLN, COQ6, COX15, MLYCD, QDPR, DCXR, AKR1C3, AASS, LIAS, ELOVL4, PCCB, PDXP,
PDHA1, PANK4, MVD, FECH, CBR3, CBR1, COQ9, CYP4F11, AHCY, NAMPT, SLC5A6, SHMT1, SLC25A39, RPE, VKORC1, ME1, AADAT, HPX, IDH1, AHCYL2, TKT, HLCS, CYP4F2, VNN1, HMOX2,
BAAT, NOX1, H6PD, NADSYN1, ACSS1, ACOT7, ACOT2, ALAD, MAT1A, PCK2, AKR1C1, SPR, SLC11A2, UGT1A1, DGAT1, MTHFD1L, AHCYL1, FTCD, TPI1, AKR1C2, CYP4F12, CBR4, DCAKD, TYMS, COQ2,
UGT1A4, ACSL6, MTHFD2L, VNN2, CROT, FXN, QPRT, APIP, IREB2, TPK1, BHMT2, AMBP, AKR1C4, PIPOX, DHFR2, ALDH1L2, SLC25A16, ACOT1, TALDO1, PTGS2, PGLS, MVK, PCBD2, MCEE, CPOX,
FOLR1, MTHFD2, MOCS3, PC, ACOT8, COX10, ALDH1L1, NAPRT

Link: http://amigo.geneontology.org/amigo/term/GO:0051186
